CEMIP2 (Homo sapiens): relations recorded in curated interaction databases

CEMIP2 interacts with APOA1 (IntAct) [PMID 33845483]; ARF6 (BioGRID) [PMID 34079125, 35844135]; ARL1 (BioGRID) [PMID 35844135]; BTNL2 (BioGRID) [PMID 33961781]; C11orf52 (BioGRID) [PMID 34079125]; C1QTNF7 (BioGRID) [PMID 33961781]; C1QTNF9B (BioGRID) [PMID 33961781]; C1orf54 (BioGRID) [PMID 33961781]; C8G (IntAct/BioGRID) [PMID 28514442, 33961781]; CA9 (BioGRID) [PMID 28692057]; CANX (BioGRID) [PMID 35271311]; CAV1 (BioGRID) [PMID 34079125]; CBLN4 (BioGRID) [PMID 33961781]; CCL3 (BioGRID) [PMID 33961781]; CD81 (IntAct/BioGRID) [PMID 30024968, 32900848]; CDC42 (BioGRID) [PMID 31871319]; CDH1 (BioGRID) [PMID 25468996]; CFTR (IntAct) [PMID 36012204]; CLDN4 (BioGRID) [PMID 36237976]; CLEC12B (BioGRID) [PMID 33961781]; CLGN (BioGRID) [PMID 33961781]; CRP (IntAct/BioGRID) [PMID 28514442, 33961781]; CST9L (BioGRID) [PMID 33961781]; CTDSPL (IntAct/BioGRID) [PMID 27880917]; DEFA1 (IntAct/BioGRID) [PMID 28514442, 33961781].
CEMIP2 interacts with DEFA1B (IntAct/BioGRID) [PMID 28514442, 33961781]; DEFB106A (BioGRID) [PMID 33961781]; DEFB106B (BioGRID) [PMID 33961781]; DEFB109B (BioGRID) [PMID 33961781]; DEFB135 (BioGRID) [PMID 33961781]; DIRAS3 (BioGRID) [PMID 34079125]; DNAJC25 (BioGRID) [PMID 33961781]; DNAJC5 (BioGRID) [PMID 33957083]; DNASE1L1 (BioGRID) [PMID 33961781]; DPEP2 (BioGRID) [PMID 33961781]; EBAG9 (BioGRID) [PMID 34079125]; EDDM3A (BioGRID) [PMID 33961781]; EDDM3B (BioGRID) [PMID 33961781]; EGFR (BioGRID) [PMID 28065597]; ELAVL1 (BioGRID) [PMID 19322201]; ERGIC1 (BioGRID) [PMID 34079125]; FBXO2 (BioGRID) [PMID 33961781]; FBXO6 (BioGRID) [PMID 22268729]; GALNT10 (BioGRID) [PMID 33961781]; GJA1 (BioGRID) [PMID 34079125]; GJD3 (BioGRID) [PMID 34079125]; HRAS (IntAct/BioGRID) [PMID 30194290, 30639242]; HSD3B7 (BioGRID) [PMID 34079125]; IFITM3 (BioGRID) [PMID 34709727]; IL5RA (BioGRID) [PMID 33961781].
CEMIP2 interacts with INS (BioGRID) [PMID 33961781]; INSL5 (IntAct/BioGRID) [PMID 28514442, 33961781]; KCNJ2 (IntAct) [PMID 32541000]; KCNK3 (IntAct) [PMID 36012204]; KRAS (IntAct/BioGRID) [PMID 30194290, 34079125]; LAMP1 (IntAct/BioGRID) [PMID 29568061]; LAMP3 (BioGRID) [PMID 34079125]; LAMTOR1 (BioGRID) [PMID 34079125]; LCN6 (BioGRID) [PMID 33961781]; LGALS1 (BioGRID) [PMID 33961781]; LLCFC1 (BioGRID) [PMID 33961781]; LMAN1 (BioGRID) [PMID 34079125]; LYN (BioGRID) [PMID 34079125]; LYZL1 (BioGRID) [PMID 33961781]; LYZL6 (BioGRID) [PMID 33961781]; MARCKS (BioGRID) [PMID 34079125]; NAAA (IntAct/BioGRID) [PMID 26186194, 28514442, 33961781]; NRAS (IntAct/BioGRID) [PMID 30194290, 30639242]; OCLN (BioGRID) [PMID 34079125]; OTULINL (BioGRID) [PMID 31056421]; PDGFRA (BioGRID) [PMID 33961781]; PNLIPRP1 (IntAct/BioGRID) [PMID 28514442, 33961781]; PSCA (BioGRID) [PMID 33961781]; PTCH1 (IntAct/BioGRID) [PMID 26186194, 28514442, 33961781]; RAB11A (BioGRID) [PMID 34079125, 37232246].
CEMIP2 interacts with RAB25 (BioGRID) [PMID 37232246]; RAB2A (BioGRID) [PMID 34079125]; RAB35 (BioGRID) [PMID 34079125]; RAB3B (BioGRID) [PMID 34079125]; RAB4A (BioGRID) [PMID 34079125]; RAB5A (BioGRID) [PMID 34079125]; RAB5C (BioGRID) [PMID 34079125]; RAB7A (BioGRID) [PMID 34432599]; RAB9A (BioGRID) [PMID 34079125]; RAC1 (BioGRID) [PMID 31871319]; RAC2 (BioGRID) [PMID 31871319]; RAC3 (BioGRID) [PMID 31871319]; RHOA (BioGRID) [PMID 31871319]; RHOB (BioGRID) [PMID 31871319, 34079125]; RHOC (BioGRID) [PMID 31871319]; RHOD (BioGRID) [PMID 31871319]; RHOF (BioGRID) [PMID 31871319]; RHOG (BioGRID) [PMID 31871319]; RHOH (BioGRID) [PMID 31871319]; RHOJ (BioGRID) [PMID 31871319]; RHOQ (BioGRID) [PMID 31871319]; RHOU (BioGRID) [PMID 31871319]; RND2 (BioGRID) [PMID 31871319]; RNF4 (BioGRID) [PMID 29180619]; RPN2 (BioGRID) [PMID 36168628].
CEMIP2 interacts with SCGB2A2 (IntAct/BioGRID) [PMID 28514442, 33961781]; SDF2L1 (BioGRID) [PMID 33961781]; SFTPC (BioGRID) [PMID 33961781]; SIAE (IntAct/BioGRID) [PMID 26186194, 28514442]; ST7 (BioGRID) [PMID 29395067]; STX6 (BioGRID) [PMID 34079125]; STX7 (BioGRID) [PMID 34079125]; TGOLN2 (BioGRID) [PMID 35696571]; TMEM106A (BioGRID) [PMID 33961781]; TMEM17 (IntAct/BioGRID) [PMID 26638075]; TRIM67 (BioGRID) [PMID 36215168]; VIRMA (BioGRID) [PMID 29507755]; ZFPL1 (BioGRID) [PMID 34079125].